Relations of Homo sapiens POLA2 in MSigDB transcription factor motif sets, through Pathway Commons

POLA2 has its expression controlled by E2F1; HNF1A; NRF1; RB1; TFDP1.